Organism: Xenopus tropicalis
Source: Alliance of Genome Resources disease annotations
Evidence codes: IEA electronic annotation

Associated genes (1):
- ercc6 (excision repair cross-complementation group 6): implicated via orthology, IEA based on ERCC6 (Hsa)

Disease: cerebrooculofacioskeletal syndrome 1
A cerebrooculofacioskeletal syndrome that has material basis in homozygous or compound heterozygous mutation in the ERCC6 gene on chromosome 10q11.
Identifier: DOID:0080911
Synonyms: COFS1; Pena-Shokeir syndrome, type II
Parent terms: is a cerebrooculofacioskeletal syndrome
